Relations of Homo sapiens ATP5F1A in MSigDB transcription factor motif sets, through Pathway Commons

ATP5F1A has its expression controlled by AR; ELK1; ESR1; ESRRA; JUN; RUNX1; SP1; YY1.